# Ybx2 (Y box protein 2)

Organism: Mus musculus
Source: DoRothEA, low-confidence levels D and E
Confidence scale: A (highest, curated) to E (lowest, predicted from motifs or co-expression)

Confidence E, positive mode of regulation (156):
Necab3, Plin4, Plin5, Wdr62, Slc33a2, Tmprss5, Cdx1, Sppl2b, Lrrc20, Gstk1, Ovol2, Pla2g6, Lyn, Gatb, Gstz1, Msi1, Mlxipl, Cdc25c, Plekhg6, Tmem120b, Hsd11b2, Fxyd7, Gipr, Klb, Rab26,
Atp6v1b1, Stpg3, Epb41l1, Myo5c, Slc29a2, Sgk2, Rbm20, Trim45, Mesp1, Ckb, Reep6, Fam47e, Myzap, Chchd10, Ces3a, Ndufa10, Slc16a11, Ccdc24, Tmem143, Glyat, Fam89a, Coq9, Aqp5, Tro, Pbld1,
Arxes2, Clcnka, Pfkfb1, Akap1, Itgav, Wdr93, Epb41, Hook2, Ache, Hmgn3, Faah, Clybl, Olfm2, Adora1, Loxhd1, Pex11g, Echdc2, Cry2, Rorc, Prxl2a, Cracr2b, Cdnf, Mrps25, Lrrc26, Ppp1r1b,
Gng7, Aqp7, Ica1, Prom2, Ttll6, Ppib, Cimip2a, Ephx2, Srebf1, Vipr1, Pbld2, Cdca3, Zfp541, Noxa1, Acss2, Phka2, Acsf2, Smim22, S100a1, Tcp11, Lmntd2, Slc2a4, Ppargc1b, Dglucy, Adcy6,
Snta1, Dnaaf1, 2310061I04Rik, Dcst1, Pde11a, Clcnkb, Irx6, Chka, Klhdc9, Slc25a10, Glis3, Gpt, Fmc1, Mroh8, Arxes1, Gucy2c, Gpam, Gpd1, Oplah, Mmab, Dhrs11, Slc4a11, Tesmin, Atp2c2, Rasgef1c,
Abhd1, Adh6b, Apom, Tff1, Mcrip2, A530016L24Rik, Srpk3, Hmgb3, St3gal6, Atp6v0e2, Scrn2, Ckmt1, Abhd11, C6, Pcsk4, Wnk2, Kcnip2, Ttyh1, Dgat1, Mogat2, Mapre3, Fn3k, Tram1, Ces3b, Tex38,
Selenbp2, Pdha1, Phf7, Selenbp1, Plin1, Tsga10
